Compound: DIOSMETIN
Species: Homo sapiens
Database: Probes & Drugs

Targets (13):
- ABCC1 (ATP binding cassette subfamily C member 1 (ABCC1 blood group)): biochemical pActivity 5.52
- AURKB (aurora kinase B): biochemical pActivity 5.41
- CYP1A1 (cytochrome P450 family 1 subfamily A member 1): inhibitor; biochemical pActivity 7.05
- CYP1A2 (cytochrome P450 family 1 subfamily A member 2): biochemical pActivity 5.61
- CYP1B1 (cytochrome P450 family 1 subfamily B member 1): inhibitor; biochemical pActivity 7.8
- HDAC6 (histone deacetylase 6): biochemical pActivity 6.28
- IP6K2 (inositol hexakisphosphate kinase 2): biochemical pActivity 6.05
- IPMK (inositol polyphosphate multikinase): biochemical pActivity 5.14
- KDM1A (lysine demethylase 1A): biochemical pActivity 4.55
- MAPK10 (mitogen-activated protein kinase 10): biochemical pActivity 4.54
- MAPK14 (mitogen-activated protein kinase 14): biochemical pActivity 4.63
- STAT3 (signal transducer and activator of transcription 3): inhibitor
- XDH (xanthine dehydrogenase): biochemical pActivity 6.28
